# Human mastadenovirus F fiber-2 (gene: L5A)

Organism: Homo sapiens
Source: Enrichr library Virus-Host PPI P-HIPSTer 2020
Set type: human proteins that interact, or are predicted to interact, with a virus or viral protein
Resource: http://phipster.org/

Genes (14):
VTCN1, STAT3, GRB2, CLMP, VSIG8, VCAM1, STAT1, HAVCR2, HAPLN4, APP, NECTIN1, VSIG4, SRC, CXADR
